# Charcot-Marie-Tooth disease type 2B

Organism: Homo sapiens
Source: Alliance of Genome Resources disease annotations
Evidence codes: IAGP association of genotype and phenotype; IEA electronic annotation

A Charcot-Marie-Tooth disease type 2 that has material basis in heterozygous mutation in the RAB7 gene on chromosome 3q21.

Associated genes (1):
- RAB7A (RAB7A, member RAS oncogene family): implicated via orthology, IEA based on Rab7 (Mmu) | implicated, IAGP

Identifier: DOID:0110159
Synonyms: Charcot-Marie-Tooth disease, autosomal dominant, type 2B; Charcot-Marie-Tooth disease, axonal, Type 2B; Charcot-Marie-Tooth disease, neuronal, Type 2B; Charcot-Marie-Tooth Neuropathy, Type 2B; CMT 2B; CMT2B
Parent terms: is a Charcot-Marie-Tooth disease type 2; is a autosomal dominant disease
